# chromaffin granule lumen

Organism: Bos taurus
Source: Gene Ontology annotations
Aspect: cellular component
Evidence codes: IEA electronic annotation

The volume enclosed by the membrane of a chromaffin granule.

Genes annotated directly (2):
- DBH (dopamine beta-hydroxylase): located in, IEA
- PENK (proenkephalin): located in, IEA

Identifier: GO:0034466
Parent terms: is a secretory granule lumen; part of chromaffin granule
